Factor: SOD1 (superoxide dismutase 1)
Species: Homo sapiens
Database: GTRD 20.06
Method: at least one ChIP-seq meta-cluster of the factor in the promoter, -1000 to +100 bp from the transcription start site

Bound genes (5):
GAS5 SNORA25 SNORA32 SNORD12 SNORD6
